Transcription factor: Npm1 (nucleophosmin 1)
Species: Mus musculus
Database: TransmiR v3, ChIP-seq

Level 1: binding at a predicted promoter (1):
- mmu-mir-101c
